# regulation of eating behavior (GO:1903998)

Organism: Caenorhabditis elegans
Source: WormEnrichr library Coexpression Predicted GO Biological Process 2018
Set type: genes predicted for the term from their co-expression with genes already linked to it

Genes (200):
aat-5, abts-3, ace-2, acy-1, acy-2, acy-3, aex-3, aex-6, amt-3, avr-14, B0198.3, bug-1, cab-1, cal-4, camt-1, cca-1, ccb-1, cccp-1, cdk-14, cdka-1, ceh-18, ceh-24, cfi-1, cha-1, che-12,
cho-1, ckk-1, ckr-2, clip-1, cmk-1, cpna-4, cpna-5, daf-37, daf-5, dgk-1, dkf-2, dlk-1, dop-1, dop-2, dop-3, dop-5, dyc-1, dyn-1, eat-4, egl-10, egl-19, egl-2, egl-21, egl-3, egl-8,
exc-7, F10E7.9, F21D12.3, F54C9.7, feh-1, flp-1, flp-18, flp-7, flp-9, frm-3, gap-1, gar-1, gar-2, gar-3, gbb-1, gbb-2, gcy-15, gcy-28, glc-3, glr-3, glr-5, gnrr-4, gpa-2, gpa-3, gpa-7,
gpcp-1, grk-2, hda-4, hif-1, hlh-30, ida-1, ist-1, jnk-1, jph-1, K09E9.4, kcc-2, kcnl-2, kin-1, kin-2, kin-29, kin-36, klu-1, klu-2, lad-2, lgc-39, lgc-46, lgc-50, lgc-56, lin-14, lin-18,
lin-2, lron-14, M03C11.1, madd-4, madf-9, marc-5, mca-3, mec-1, mef-2, mgl-2, mgl-3, mrp-1, nac-3, nca-2, ncx-4, nep-2, nhr-6, nkb-1, nlg-1, nlp-14, npr-16, npr-28, npr-3, odr-3, olrn-1,
pde-1, pde-3, pde-4, pde-6, pdfr-1, pkc-1, plc-1, ptl-1, ptp-3, qui-1, rab-3, rbf-1, rga-6, rig-6, rimb-1, sad-1, saeg-1, sbt-1, scd-2, sem-4, slo-1, slo-2, snf-11, sng-1, snt-1,
snt-3, snt-4, sol-1, sta-1, sulp-1, svh-5, syd-1, tag-180, tax-6, tbc-16, tbc-8, tmc-1, tom-1, tpa-1, trk-1, trp-1, trp-2, twk-17, twk-39, twk-7, twnk-1, tyra-3, ubc-17, ubc-21, unc-10,
unc-103, unc-104, unc-13, unc-14, unc-16, unc-17, unc-18, unc-2, unc-25, unc-31, unc-36, unc-41, unc-43, unc-49, unc-53, unc-58, unc-64, unc-7, unc-73, unc-77, unc-79, unc-80, unc-82, unc-9, zfh-2
